ZBTB9 (zinc finger and BTB domain containing 9)
Homo sapiens, ChEA3 tissue library, other lower GI

Content: genes co-expressed with the factor in samples of this tissue

Co-expressed genes (300):
CYB5R2, C8orf76, SLC9B2, CEP15, ZNF749, SRPRB, CYB5R1, GAL, NCBP2, RPL23AP61, SMN1, C8orf33, MRPS28, DCUN1D5, PEX11B, MSL3B, PDCD2L, C18ORF21, IMMP2L, MSL3, SMNDC1, NFU1, RP11-77K12.1, GLRX2, KRT10-AS1,
PSMD8, MRPL58, COQ10B, MRPS10, PRDX4, PPCDC, FIZ1, ETV2, FAIM, IMP4, GRPEL1, SNX24, ATP6V1H, SPATC1L, ZBED11, SMIM10L1, SMIM20, HSD17B7P2, HAGHL, POMP, VMA22, POP4, DAD1, EEF1E1, C1orf52,
METTL5, RP11-729L2.2, MRPL19, ENOX2, CXCL17, MALSU1, MTX2, POP5, TMEM147, THOC7, CREM, PUS3, CCR10, TIMM8A, ANKRD13C-DT, NSDHL, ZNF593, HCCS, PNPLA4, NDUFAF1, PEX39, ATP6V1G1, MTIF3, NT5M, CYREN,
PSMB2, MRPL13, MT1A, RP4-725G10.3, GEMIN7, MPHOSPH6, TPI1P2, NEFH, NTMT1, FCRLB, CHIC2, WDR25, MAGOHB, CDC37L1, TRIAP1, YARS2, PYGM, CCDC77, SLC39A3, LSM10, HOXA10-HOXA9, NAA20, CAMP, DCP1B, RWDD3,
RP11-231P20.2, GPATCH11, EIF1B, GAR1, POP7, PAK1IP1, ZNF222, ARF4, MRPS23, PIGV, PINX1, MED30, RADIL, JOSD2, TIGD5, EXOSC4, NMRAL1, RP4-613B23.5, ZSCAN9, DPM1, WWOX, WDR18, GPATCH3, TBP, PRDX6,
DRAP1, RPS10P3, C1orf50, AC007325.4, MRPL15, MRPS24, MPND, SFT2D1, POLR2K, CHCHD4, MRPL54, ING2, DNAJC19, RPL26L1, RP11-546M4.1, ADK, RPF2, MRPS18A, EIF4EBP3, MRPS14, GPANK1, RABAC1, DMAC1, CHURC1, MANBAL,
RRS1, RP11-599B13.6, GTF2A2, MRPL27, EPDR1, JMJD7, ELOVL1, TMEM208, NCBP2AS2, SPAG16, TCEAL1, RP11-475E11.9, CHCHD1, MRPL40, CDK5, ABITRAM, EMC6, NIP7, REXO2, ZMAT5, MED29, ZCCHC10, BOLA2, RRP15, NUDT5,
PDZD11, TMEM205, MIF4GD, SPIN2B, PSME3IP1, CUTA, UQCC3, SCAMP3, UQCC4, PLGRKT, SPCS1, CHN1, MRPL38, DGUOK, RP11-296A18.5, EMC7, LAMTOR1, CHRNE, STX8, ATOX1, VCF1, FAHD2B, ARSF, TMEM17, IER3IP1,
TRMT10A, REEP5, AIMP2, BBS7, PARL, COPS9, DRG1, TMEM11, BLOC1S2, METAP1D, TMSB4XP2, FKBP3, PDCL3, SSR3, EAPP, TPRKB, RPP25L, COIL, ABCC11, TSKS, PRPF4, NDUFS3, RAD1, NDUFA12, TMEM60,
AC009133.22, RPL39L, COA5, GSTT2, SPINT3, RPP40, THAP8, PPME1, MRPL32, FXYD4, MIX23, LINGO2, HS1BP3, CRIPT, MT1X, PFDN4, CST2, B4GALT7, SWI5, ATG14, CD320, NPRL2, PSMG1, CCDC51, STX10,
BCKDHA, MRPS11, TIMM17B, MLST8, ISOC2, DNAL4, COX14, BABAM2, ARL3, NHP2, TATDN1, ACOT8, NDUFAB1, NEIL2, CRYAB, RIOK1, LSM2, C11orf98, STAC, RNASEK, ZNRD2, TCEAL4, MICOS13, ALG3, MRPL37,
RP11-49C9.2, SNAPC2, H4C12, ZMYND19, NBDY, MRFAP1L1, ZMAT2, KRT10, NOSIP, SPTSSA, SEC61G, FIBP, ZNF582, RP11-864I4.1, ANAPC10, CAMLG, SSBP1, TEX264, RUMY1, FKBP11, RPP21, RPL21P39, NOP10, FMC1, RPL29P22
